Disease: diabetic ketoacidosis
Species: Drosophila melanogaster
Database: Alliance of Genome Resources disease annotations
Description: A metabolic acidosis that is characterized by the shift of acid-base status of the body toward the acid side accompanied by the accumulation of ketone bodies in body tissues and fluids, resulting from uncontrolled diabetes mellitus.
Identifier: DOID:1837
Synonyms: diabetic acidosis; diabetic ketoacidoses; diabetic ketoses; diabetic ketosis; ketosis-prone diabetes mellitus; KPD
Parent terms: is a metabolic acidosis; is a Diabetes Complications; is a Ketosis
Evidence codes: IEA electronic annotation

Associated genes (7):
- ey (eyeless): implicated via orthology, IEA based on PAX4 (Hsa)
- Eglp4 (Entomoglyceroporin 4): marker via orthology, IEA based on AQP2 (Hsa)
- Spn47C (Serpin 47C): marker via orthology, IEA based on SERPINA7 (Hsa)
- Eglp1 (Entomoglyceroporin 1): marker via orthology, IEA based on AQP2 (Hsa)
- Spn31A (Serpin 31A): marker via orthology, IEA based on SERPINA7 (Hsa)
- Eglp2 (Entomoglyceroporin 2): marker via orthology, IEA based on AQP2 (Hsa)
- Drip (drip): marker via orthology, IEA based on AQP2 (Hsa)
